Set: telencephalon development
Species: Homo sapiens
Database: Harmonizome dataset GO Biological Process Annotations 2015
Description: The process whose specific outcome is the progression of the telencephalon over time, from its formation to the mature structure. The telencephalon is the paired anteriolateral division of the prosencephalon plus the lamina terminalis from which the olfactory lobes, cerebral cortex, and subcortical nuclei are derived. (Gene Ontology, GO_0021537)
Link: http://amigo.geneontology.org/amigo/term/GO:0021537
Set type: biological process

Genes (17):
OXTR AVPR2 BMP2 HES5 KAT2A IFT88 SCN5A SLC1A2 RFX4 SIX3 TCTN1 PFDN1 AVPR1A BMP4 LHX1 HES1 SLC8A3
